OMIM Gene-Disease Associations
Organism: Homo sapiens
Source: Harmonizome
Disease- or phenotype-causing gene mutations for heritable human diseases or phenotypes curated from biomedical publications

IFNGR1 (immunodeficiency 27a, mycobacteriosis, ar)
CRIPTO (forebrain defects)
TST2 ([tuberculin skin test reactivity qtl])
IL6 ({diabetes, susceptibility to}, 222100)
WFS1 ({diabetes mellitus, noninsulin-dependent, association with})
SDHD (merkel cell carcinoma, somatic)
SPG37 (spastic paraplegia 37, autosomal dominant)
CAV3 (long qt syndrome 9)
PAX6 (optic nerve hypoplasia; Underdevelopment of the optic nerve. (Human Phenotype Ontology, HP_0000609))
EIG2 ({epilepsy, idiopathic generalized, susceptibility to, 2})
DYNC2H1 (short-rib thoracic dysplasia 3 with or without polydactyly)
FGD4 (charcot-marie-tooth disease, type 4h; Charcot-Marie-Tooth disease, type 4H (CMT4H) is a demyelinating CMT peripheral sensorimotor polyneuropathy (Orphanet Rare Disease Ontology, Orphanet_99954))
MYH6 (cardiomyopathy, familial hypertrophic, 14)
THCYTX (thrombocythemia, x-linked)
BULN ({bulimia nervosa, susceptibility to})
SCARB2 (epilepsy, progressive myoclonic 4, with or without renal failure)
IKZF1, LALL, NBN, TCF3 (leukemia, acute lymphoblastic)
TYK2 (immunodeficiency 35)
DNM2 (charcot-marie-tooth disease, dominant intermediate b)
LEP (obesity, morbid, due to leptin deficiency)
TSHR (thyroid adenoma, hyperfunctioning, somatic)
MAFD8 ({major affective disorder-8, susceptibility to})
NKX2-1 (choreoathetosis, hypothyroidism, and neonatal respiratory distress)
STAT4 ({systemic lupus erythematosus, susceptitbility to, 11})
SCN11A (neuropathy, hereditary sensory and autonomic, type vii)
ACTC1 (left ventricular noncompaction 4)
CDK6 (?microcephaly 12, primary, autosomal recessive)
LMAN1 (combined factor v and viii deficiency)
AQP1 ([aquaporin-1 deficiency])
OPA1, OPTN ({glaucoma, normal tension, susceptibility to})
